Organism: Mus musculus
Source: Gene Ontology annotations
Aspect: molecular function
Further genes annotated only to more specific terms: 463
Evidence codes: IBA biological aspect of ancestor; IDA direct assay; IEA electronic annotation; IGI genetic interaction; IMP mutant phenotype; ISA sequence alignment; ISO sequence orthology; ISS sequence or structural similarity; RCA reviewed computational analysis; TAS traceable author statement

Genes annotated directly (92):
- Pgpep1 (pyroglutamyl-peptidase I): enables, IBA; ISO; IEA; ISO PMID:12651114
- Pepd: enables, IDA PMID:4187938; IBA; IEA
- Egfbp2 (epidermal growth factor binding protein type B): enables, IDA PMID:1918045; IDA PMID:1959648; IDA PMID:9507064
- Dpep3 (dipeptidase 3): enables, IDA PMID:12738806
- Bace2 (beta-site APP-cleaving enzyme 2): enables, IGI with Adam10 (part of signaling receptor ligand precursor processing) PMID:31838721; IMP (part of signaling receptor ligand precursor processing) PMID:31838721
- Tpsab1 (tryptase alpha/beta 1): enables, IDA PMID:9395536; IEA
- Nln (neurolysin (metallopeptidase M3 family)): enables, IMP PMID:24719317; ISO; IEA
- Sec11c: enables, IEA; IBA
- Psmb5 (proteasome (prosome, macropain) subunit, beta type 5): enables, IDA PMID:15198663; IEA; ISO PMID:17540904
- Klk1b26 (kallikrein 1-related petidase b26): enables, IDA PMID:1959648; IDA PMID:9507064
- Furin (furin, paired basic amino acid cleaving enzyme): enables, IEA; ISO; ISO PMID:15082773; ISO PMID:15606899
- Klk1b27: enables, IDA PMID:11082197
- F9 (coagulation factor IX): enables, IDA PMID:15178576
- Pcsk5 (proprotein convertase subtilisin/kexin type 5): enables, ISO PMID:15606899
- Casp3 (caspase 3): enables, IMP (occurs in neuron; occurs in dorsal root ganglion; has input App) PMID:11549719; IMP (occurs in neuron; occurs in trigeminal ganglion; has input App) PMID:11549719; IDA PMID:12427836; IDA PMID:12954857; 7 more
- Mmp9 (matrix metallopeptidase 9): enables, IDA (has input Lgals3) PMID:15800063; ISO; IEA
- Cndp2 (CNDP dipeptidase 2): enables, IDA PMID:1235912
- Enpep (glutamyl aminopeptidase): enables, IDA PMID:14998491; IEA
- Ctsk (cathepsin K): enables, IDA PMID:21944884
- Aph1a (aph1 homolog A, gamma secretase subunit): enables, ISA PMID:12297508
- Klk1b9: enables, IDA PMID:1918045
- Casp4: enables, RCA PMID:12819136
- Cts8 (cathepsin 8): enables, ISA PMID:10885754
- Casp1 (caspase 1): enables, IDA (occurs in peritoneal macrophage) PMID:18490713
- Lmln (leishmanolysin-like (metallopeptidase M8 family)): enables, IBA
- Ece1 (endothelin converting enzyme 1): enables, ISS PMID:8062389
- F12 (coagulation factor XII (Hageman factor)): enables, IMP PMID:15351846
- Cpa3 (carboxypeptidase A3, mast cell): enables, IDA (occurs in mast cell) PMID:23624557
- Folh1 (folate hydrolase 1): enables, IDA PMID:11210180
- Ace (angiotensin I converting enzyme): enables, IMP PMID:9231832; ISO; IEA
- Cirop (ciliated left-right organizer metallopeptidase): enables, IBA
- Casp6 (caspase 6): enables, IEA; RCA PMID:12819136
- Tpp1: enables, IEA; ISO; ISS PMID:14609438
- Mmp13 (matrix metallopeptidase 13): enables, IDA PMID:15581614
- Ctrb1 (chymotrypsinogen B1): enables, IDA PMID:1820020
- Klk1b22: enables, IDA PMID:9507064
- Mmp12 (matrix metallopeptidase 12): enables, IDA PMID:21944884
- Casp2 (caspase 2): enables, RCA PMID:12819136
- Mme (membrane metallo endopeptidase): enables, IDA (occurs in embryo) PMID:15944124
- Uchl3 (ubiquitin carboxyl-terminal esterase L3 (ubiquitin thiolesterase)): enables, IDA PMID:21762696; ISO
- Sec11a: enables, IEA; IBA
- Fap (fibroblast activation protein): enables, IDA PMID:9688278; ISO; IEA
- Ctrl (chymotrypsin-like): enables, IDA (occurs in pancreas) PMID:1820020; IEA
- Lactb (lactamase, beta): enables, ISS; IBA; IEA; ISO
- Erap1 (endoplasmic reticulum aminopeptidase 1): enables, IMP PMID:23610143
- Klk1b21: enables, IDA PMID:11606460
- Cpa5 (carboxypeptidase A5): enables, IDA PMID:11836249; IEA
- Casp9 (caspase 9): enables, IDA PMID:14561754; IEA; ISO; RCA PMID:12819136
- Prep (prolyl endopeptidase): enables, IDA PMID:10446174; IEA
- Casp8 (caspase 8): enables, IDA (occurs in hepatocyte; occurs in liver) PMID:11369777; IMP (occurs in fibroblast) PMID:12404118; IEA; ISO
- Tpsb2 (tryptase beta 2): enables, IDA PMID:11533057; IDA (occurs in mast cell) PMID:23624557; IEA
- Adamts14 (ADAM metallopeptidase with thrombospondin type 1 motif 14): enables, IDA PMID:11741898
- Prepl (prolyl endopeptidase-like): enables, IMP PMID:21692504; IBA; IEA; ISO
- Astl (astacin like metalloendopeptidase): enables, IDA PMID:22206759
- Atg4b: enables, IDA PMID:14530254
- Casp12 (caspase 12): enables, RCA PMID:12819136
- Cfap44 (cilia and flagella associated protein 44): enables, ISO; IBA; IEA
- Klk8 (kallikrein related-peptidase 8): enables, IDA (has input Nrg1) PMID:28267150; IMP (has input Nrg1) PMID:28267150
- Capn3 (calpain 3): enables, ISS; ISO; IEA
- Acr (acrosin prepropeptide): enables, IMP (occurs in sperm; occurs in epididymis) PMID:7989357; IMP (occurs in sperm; occurs in epididymal duct) PMID:9041140
- Casp7 (caspase 7): enables, IEA; ISO; RCA PMID:12819136
- Bmp1 (bone morphogenetic protein 1): enables, IEA; ISO; ISO PMID:12393877
- Nrdc (nardilysin convertase): enables, ISO PMID:15809022
- Rhbdd1 (rhomboid domain containing 1): enables, IDA (part of retrograde protein transport, ER to cytosol) PMID:22795130; IEA
- Mmp1b (matrix metallopeptidase 1b (interstitial collagenase)): enables, IDA PMID:11113146; ISO
- Casp14 (caspase 14): enables, TAS PMID:9823333; IEA; RCA PMID:12819136
- Espl1 (extra spindle pole bodies 1, separase): enables, IDA (has input Rec8) PMID:19625504
- Lap3 (leucine aminopeptidase 3): enables, IDA PMID:1914521; IBA
- Lgmn (legumain): enables, IMP PMID:12775715; IEA; ISO
- Naalad2 (N-acetylated alpha-linked acidic dipeptidase 2): enables, IDA (part of catabolic process; has input Ac-Asp-Glu(3-)) PMID:15086519; IDA (part of catabolic process; has input Ac-Asp-Glu(3-)) PMID:21908619
- Psmb11 (proteasome (prosome, macropain) subunit, beta type, 11): enables, IEA; ISO PMID:17540904
- Ctsb (cathepsin B): enables, IDA PMID:21944884; ISO; IEA
- Cts7 (cathepsin 7): enables, ISA PMID:10885754
- Ltf (lactotransferrin): enables, IDA PMID:15572693
- Mcpt4 (mast cell protease 4): enables, IDA (occurs in mast cell) PMID:23624557
- Npepl1 (aminopeptidase-like 1): enables, IBA
- Ctss (cathepsin S): enables, IDA PMID:11854359
- Htra2: enables, IMP (has input Mul1; part of cellular response to oxidative stress; has input Mul1; part of negative regulation of type 2 mitophagy) PMID:24709290; IEA; ISO
- Adamts2 (ADAM metallopeptidase with thrombospondin type 1 motif 2): enables, IDA (has input Col1a1) PMID:16556917; IDA (has input Col1a2) PMID:16556917
- Blmh (bleomycin hydrolase): enables, IMP PMID:10200322; IEA
- Proc (protein C): enables, IDA (has input F5) PMID:9616155; IEA
- Capn2 (calpain 2): enables, IDA (occurs in bone marrow macrophage; has input Selenok) PMID:21849499
- Pcsk7 (proprotein convertase subtilisin/kexin type 7): enables, IEA; ISO PMID:15606899
- Immp2l (IMP2 inner mitochondrial membrane peptidase-like (S. cerevisiae)): enables, IMP PMID:18094351; ISA PMID:11254443
- Prss12 (serine protease 12 neurotrypsin (motopsin)): enables, IMP PMID:17586728; IMP PMID:18230682
- Agtpbp1 (ATP/GTP binding protein 1): enables, TAS PMID:20620870
- Adamts3 (ADAM metallopeptidase with thrombospondin type 1 motif 3): enables, IDA PMID:16556917
- F2 (coagulation factor II): enables, IMP PMID:18305483
- Cpe (carboxypeptidase E): enables, TAS
- Lonp2: enables, IBA; IEA; ISO
- Ctsd (cathepsin D): enables, IDA (occurs in granule cell; occurs in cerebellum) PMID:15588329; IDA PMID:16423528; IDA PMID:21944884; IEA; 1 more
- Mmp7 (matrix metallopeptidase 7): enables, IDA PMID:20056603; IMP PMID:20056603

Genes annotated directly: enables, IEA (44):
- Stambpl1 (STAM binding protein like 1)
- Klk13 (kallikrein related-peptidase 13)
- Zmpste24 (zinc metallopeptidase, STE24)
- Prss3l (serine protease 3 like)
- Psmd14 (proteasome (prosome, macropain) 26S subunit, non-ATPase, 14)
- Desi2 (desumoylating isopeptidase 2)
- Stambp (STAM binding protein)
- Prss32 (serine protease 32)
- Prss59 (serine protease 59)
- Cpa1 (carboxypeptidase A1, pancreatic)
- Klk10 (kallikrein related-peptidase 10)
- 1810009J06Rik (RIKEN cDNA 1810009J06 gene)
- Prss34 (serine protease 34)
- Desi1 (desumoylating isopeptidase 1)
- Gzmm (granzyme M (lymphocyte met-ase 1))
- Mpnd (MPN domain containing)
- Lvrn (laeverin)
- Amz2 (archaelysin family metallopeptidase 2)
- Prss3 (serine protease 3)
- Cops5 (COP9 signalosome subunit 5)
- Cops6 (COP9 signalosome subunit 6)
- Pigk (phosphatidylinositol glycan anchor biosynthesis, class K)
- Cpa4 (carboxypeptidase A4)
- Prss47 (serine protease 47)
- Klk9 (kallikrein related-peptidase 9)
- Amz1 (archaelysin family metallopeptidase 1)
- Gzmn (granzyme N)
- Mysm1 (myb-like, SWIRM and MPN domains 1)
- Tmprss9 (transmembrane protease, serine 9)
- Prss51 (serine protease 51)
- Prss1l (serine protease 1 (trypsin 1) like)
- Gm2663 (predicted gene 2663)
- Brcc3dc (BRCA1/BRCA2-containing complex, subunit 3, domain containing)
- Prss29 (serine protease 29)
- Eif3h (eukaryotic translation initiation factor 3, subunit H)
- Prss3b (serine protease 3B)
- Cma2 (chymase 2, mast cell)
- Psmd7 (proteasome (prosome, macropain) 26S subunit, non-ATPase, 7)
- Cpa2 (carboxypeptidase A2, pancreatic)
- Brcc3 (BRCA1/BRCA2-containing complex, subunit 3)
- Klk15 (kallikrein related-peptidase 15)
- Try10 (trypsin 10)
- Prpf8 (pre-mRNA processing factor 8)
- Eif3f (eukaryotic translation initiation factor 3, subunit F)

Genes annotated directly: enables, IEA; ISO (11):
Klk7, Ren1, Napsa, Ctse, Ctsh, Klk5, Malt1, Klk12, Adamts4, Masp1, Capn1

Genes annotated directly: enables, ISO (10):
Ctrc, Habp2, Hpn, Pdia3, Plau, Ren2, Tmprss5, Uchl4, Unc5cl, Usp1

Genes annotated directly: enables, ISS; IEA; ISO (5):
Park7, H13, Mmp8, Adamts5, Mmp3

Genes annotated directly: enables, ISO; IEA (10):
- Elane (elastase, neutrophil expressed)
- Ctsg (cathepsin G)
- Bace1 (beta-site APP cleaving enzyme 1)
- Thop1 (thimet oligopeptidase 1)
- Psen1 (presenilin 1)
- Adamts13 (ADAM metallopeptidase with thrombospondin type 1 motif 13)
- Ncstn (nicastrin)
- Klk6 (kallikrein related-peptidase 6)
- Masp2 (MBL associated serine protease 2)
- Mmp2 (matrix metallopeptidase 2)

GO term: peptidase activity
Catalysis of the hydrolysis of a peptide bond. A peptide bond is a covalent bond formed when the carbon atom from the carboxyl group of one amino acid shares electrons with the nitrogen atom from the amino group of a second amino acid.
Identifier: GO:0008233
Synonyms: hydrolase, acting on peptide bonds; peptide hydrolase activity; protease activity
Parent terms: is a hydrolase activity; is a catalytic activity, acting on a protein
Child terms with annotated genes: endopeptidase activity (450); ATP-dependent peptidase activity (8); cysteine-type peptidase activity (175); serine-type peptidase activity (216); metallopeptidase activity (186); exopeptidase activity (95); omega peptidase activity (10); ubiquitin-like protein peptidase activity (113); aspartic-type peptidase activity (31); glutamic-type peptidase activity (1); threonine-type peptidase activity (14)
